regulation of acrosomal vesicle exocytosis
Homo sapiens, Gene Ontology annotations

Any process that modulates the frequency, rate or extent of acrosomal vesicle exocytosis.

Identifier: GO:2000367
Synonyms: regulation of acrosome exocytosis
Parent terms: is a regulation of calcium ion-dependent exocytosis
Regulates: regulates acrosomal vesicle exocytosis
Child terms with annotated genes: positive regulation of acrosomal vesicle exocytosis (2)
Aspect: biological process
Evidence codes: IMP mutant phenotype; ISS sequence or structural similarity

Genes annotated directly (2):
- STXBP1 (syntaxin binding protein 1): involved in, IMP PMID:23091057
- GPX5 (glutathione peroxidase 5): involved in, ISS

Further genes annotated to more specific terms (2):
HYAL3, ZP3
